GO term: low-density lipoprotein particle mediated signaling
Species: Gallus gallus
Database: Gene Ontology annotations
Description: The series of molecular signals mediated by the detection of low-density lipoprotein particle.
Identifier: GO:0055096
Synonyms: low-density lipoprotein mediated signalling; low-density lipoprotein particle mediated signal transduction; low-density lipoprotein particle-mediated signaling
Parent terms: is a lipoprotein particle mediated signaling; part of cellular response to low-density lipoprotein particle stimulus
Aspect: biological process
Evidence codes: IEA electronic annotation

Genes annotated directly (2):
- CD36 (CD36 molecule): involved in, IEA
- LPL (lipoprotein lipase): involved in, IEA
